Gene set: Human papillomavirus 139 transforming protein (gene: E7)
Species: Homo sapiens
Database: Enrichr library Virus-Host PPI P-HIPSTer 2020
Set type: human proteins that interact, or are predicted to interact, with a virus or viral protein
Resource: http://phipster.org/

Genes (35):
- FN1 (fibronectin 1)
- ELAVL1 (ELAV like RNA binding protein 1)
- GRB2 (growth factor receptor bound protein 2)
- SQSTM1 (sequestosome 1)
- STAT3 (signal transducer and activator of transcription 3)
- VARS1 (valyl-tRNA synthetase 1)
- SUMO2 (small ubiquitin like modifier 2)
- EZR (ezrin)
- VCAM1 (vascular cell adhesion molecule 1)
- YWHAZ (tyrosine 3-monooxygenase/tryptophan 5-monooxygenase activation protein zeta)
- ITGA4 (integrin subunit alpha 4)
- YWHAQ (tyrosine 3-monooxygenase/tryptophan 5-monooxygenase activation protein theta)
- YWHAH (tyrosine 3-monooxygenase/tryptophan 5-monooxygenase activation protein eta)
- COPS5 (COP9 signalosome subunit 5)
- CD8A (CD8 subunit alpha)
- EGFR (epidermal growth factor receptor)
- STAT1 (signal transducer and activator of transcription 1)
- PCBP2 (poly(rC) binding protein 2)
- YWHAE (tyrosine 3-monooxygenase/tryptophan 5-monooxygenase activation protein epsilon)
- DPPA5 (developmental pluripotency associated 5)
- RPS20 (ribosomal protein S20)
- SMAD3 (SMAD family member 3)
- BRCA1 (BRCA1 DNA repair associated)
- TARS1 (threonyl-tRNA synthetase 1)
- UBD (ubiquitin like modifier D)
- ESR1 (estrogen receptor 1)
- SRC (SRC proto-oncogene, non-receptor tyrosine kinase)
- MSN (moesin)
- YWHAB (tyrosine 3-monooxygenase/tryptophan 5-monooxygenase activation protein beta)
- CLTCL1 (clathrin heavy chain like 1)
- SFN (stratifin)
- SUMO1 (small ubiquitin like modifier 1)
- HNRNPK (heterogeneous nuclear ribonucleoprotein K)
- CSNK2A1 (casein kinase 2 alpha 1)
- YWHAG (tyrosine 3-monooxygenase/tryptophan 5-monooxygenase activation protein gamma)
